Organism: Rattus norvegicus
Source: Gene Ontology annotations
Aspect: biological process
Evidence codes: ISO sequence orthology

Genes annotated directly (3):
- Commd1 (copper metabolism domain containing 1): acts upstream of or within, ISO
- Egln1 (egl-9 family hypoxia-inducible factor 1): involved in, ISO
- Vhl (von Hippel-Lindau tumor suppressor): acts upstream of or within, ISO

GO term: negative regulation of hypoxia-inducible factor-1alpha signaling pathway
Any process that stops, prevents or reduces the frequency, rate or extent of hypoxia-inducible factor-1alpha signaling pathway.
Identifier: GO:1902072
Synonyms: down regulation of HIF1alpha pathway; down regulation of hypoxia-inducible factor-1alpha signaling pathway; down regulation of hypoxia-inducible factor-1alpha signalling pathway; down-regulation of HIF1alpha pathway; down-regulation of hypoxia-inducible factor-1alpha signaling pathway; down-regulation of hypoxia-inducible factor-1alpha signalling pathway
Parent terms: is a negative regulation of cellular response to hypoxia; is a regulation of hypoxia-inducible factor-1alpha signaling pathway; is a negative regulation of intracellular signal transduction
Regulates: negatively regulates hypoxia-inducible factor-1alpha signaling pathway
